# TCA cycle

Organism: Homo sapiens
Source: HumanCyc, ConsensusPathDB

Genes (19):
- MDH2 (malate dehydrogenase 2)
- ACO2 (aconitase 2)
- IDH3A (isocitrate dehydrogenase (NAD(+)) 3 catalytic subunit alpha)
- SUCLA2 (succinate-CoA ligase ADP-forming subunit beta)
- FH (fumarate hydratase)
- SDHD (succinate dehydrogenase complex subunit D)
- DLST (dihydrolipoamide S-succinyltransferase)
- CS (citrate synthase)
- ACO1 (aconitase 1)
- DLD (dihydrolipoamide dehydrogenase)
- SDHB (succinate dehydrogenase complex iron sulfur subunit B)
- SDHA (succinate dehydrogenase complex flavoprotein subunit A)
- SUCLG2 (succinate-CoA ligase GDP-forming subunit beta)
- SUCLG1 (succinate-CoA ligase GDP/ADP-forming subunit alpha)
- SDHC (succinate dehydrogenase complex subunit C)
- MDH1 (malate dehydrogenase 1)
- OGDH (oxoglutarate dehydrogenase)
- IDH3G (isocitrate dehydrogenase (NAD(+)) 3 non-catalytic subunit gamma)
- IDH3B (isocitrate dehydrogenase (NAD(+)) 3 non-catalytic subunit beta)
